Gene set: Mast Cell Neoplasm
Species: Homo sapiens
Database: Enrichr library DisGeNET
Set type: genes associated with a disease
Resource: https://www.disgenet.org

Genes (25):
- BCL2 (BCL2 apoptosis regulator)
- KITLG (KIT ligand)
- IL4 (interleukin 4)
- IL13 (interleukin 13)
- IDH2 (isocitrate dehydrogenase (NADP(+)) 2)
- HDC (histidine decarboxylase)
- CD276 (CD276 molecule)
- HS2ST1 (heparan sulfate 2-O-sulfotransferase 1)
- CASP9 (caspase 9)
- NGFR (nerve growth factor receptor)
- LMLN (leishmanolysin like peptidase)
- SERPINB6 (serpin family B member 6)
- BLNK (B cell linker)
- SRSF2 (serine and arginine rich splicing factor 2)
- KIT (KIT proto-oncogene, receptor tyrosine kinase)
- KRAS (KRas proto-oncogene, GTPase)
- IL2 (interleukin 2)
- TP53 (tumor protein p53)
- CSF2 (colony stimulating factor 2)
- MMP9 (matrix metallopeptidase 9)
- LINC01194 (long independently transcribed non-coding RNA 1194)
- TET2 (tet methylcytosine dioxygenase 2)
- DBA2 (Diamond-Blackfan anemia 2)
- NGF (nerve growth factor)
- CD72 (CD72 molecule)
